Organism: Homo sapiens
Source: Probes & Drugs

Targets (4):
- AMPC: biochemical pActivity 4.75
- KMT2A (lysine methyltransferase 2A): biochemical pActivity 4.5
- MAPT (microtubule associated protein tau): biochemical pActivity 4.72
- MEN1 (menin 1): biochemical pActivity 4.5

Compound: PD228206
